Organism: Homo sapiens
Source: Harmonizome dataset GO Biological Process Annotations 2025
Set type: biological process
Association: gene-biological process associations from curated gene annotations
Measurement: association by literature curation

Genes (48):
- SMC4 (structural maintenance of chromosomes 4)
- KIF25 (kinesin family member 25)
- PPP2R2D (protein phosphatase 2 regulatory subunit Bdelta)
- KIF18B (kinesin family member 18B)
- EPS8 (EGFR pathway substrate 8, signaling adaptor)
- KLHL22 (kelch like family member 22)
- KIFC1 (kinesin family member C1)
- ZW10 (zw10 kinetochore protein)
- CHMP7 (charged multivesicular body protein 7)
- KIF18A (kinesin family member 18A)
- RAN (RAN, member RAS oncogene family)
- CTDP1 (CTD phosphatase 1)
- SPAG5 (sperm associated antigen 5)
- NUSAP1 (nucleolar and spindle associated protein 1)
- ESPL1 (extra spindle pole bodies like 1, separase)
- PPP1CC (protein phosphatase 1 catalytic subunit gamma)
- KNSTRN (kinetochore localized astrin (SPAG5) binding protein)
- MIS12 (MIS12 kinetochore complex component)
- WAPL (WAPL cohesin release factor)
- TUBG2 (tubulin gamma 2)
- ZWINT (ZW10 interacting kinetochore protein)
- NDE1 (nudE neurodevelopment protein 1)
- CLASP2 (cytoplasmic linker associated protein 2)
- SKA2 (spindle and kinetochore associated complex subunit 2)
- KLHDC8B (kelch domain containing 8B)
- KIF3B (kinesin family member 3B)
- ZNF207 (zinc finger protein 207)
- UBE2S (ubiquitin conjugating enzyme E2 S)
- CHMP4B (charged multivesicular body protein 4B)
- NUP62 (nucleoporin 62)
- NDC80 (NDC80 kinetochore complex component)
- TUBG1 (tubulin gamma 1)
- UBE2C (ubiquitin conjugating enzyme E2 C)
- CENPI (centromere protein I)
- PLK1 (polo like kinase 1)
- CDCA8 (cell division cycle associated 8)
- CENPK (centromere protein K)
- CHMP2A (charged multivesicular body protein 2A)
- KNTC1 (kinetochore associated 1)
- SKA3 (spindle and kinetochore associated complex subunit 3)
- SMC1A (structural maintenance of chromosomes 1A)
- NCAPG2 (non-SMC condensin II complex subunit G2)
- KNL1 (kinetochore scaffold 1)
- INO80 (INO80 complex ATPase subunit)
- CLASP1 (cytoplasmic linker associated protein 1)
- NDEL1 (nudE neurodevelopment protein 1 like 1)
- SKA1 (spindle and kinetochore associated complex subunit 1)
- SPAST (spastin)

Set: mitotic nuclear division
A cell cycle process comprising the steps by which the nucleus of a eukaryotic cell divides; the process involves condensation of chromosomal DNA into a highly compacted form. Canonically, mitosis produces two daughter nuclei whose chromosome complement is identical to that of the mother cell. (Gene Ontology, GO_0007067)
Link: http://amigo.geneontology.org/amigo/term/GO:0140014
